Organism: Rattus norvegicus
Source: Alliance of Genome Resources disease annotations
Evidence codes: IEA electronic annotation

Associated genes (1):
- Eif2ak4 (eukaryotic translation initiation factor 2 alpha kinase 4): implicated via orthology, IEA based on EIF2AK4 (Hsa)

Disease: pulmonary venoocclusive disease 2
A pulmonary venoocclusive disease that has material basis in homozygous or compound heterozygous mutation in the EIF2AK4 gene on chromosome 15q15 and that is characterized histologically by widespread fibrous intimal proliferation of septal veins and preseptal venules, and is frequently associated with pulmonary capillary dilatation and proliferation.
Identifier: DOID:0081269
Synonyms: EIF2AK4-RELATED CONDITION; EIF2AK4-RELATED DISORDERS; Familial Pulmonary Capillary Hemangiomatosis; Pulmonary Venoocclusive Disease 2, Autosomal Recessive; PVOD2
Parent terms: is a autosomal recessive disease; is a capillary hemangioma; is a pulmonary venoocclusive disease; is a Lung Neoplasms
